LRRFIP2
Homo sapiens, miEAA, miRTarBase mature

microRNAs (16):
- hsa-miR-124-3p
- hsa-miR-15a-5p
- hsa-miR-15b-5p
- hsa-miR-16-5p
- hsa-miR-192-5p
- hsa-miR-195-5p
- hsa-miR-215-5p
- hsa-miR-3163
- hsa-miR-3692-3p
- hsa-miR-424-5p
- hsa-miR-4719
- hsa-miR-497-5p
- hsa-miR-577
- hsa-miR-6792-5p
- hsa-miR-6838-5p
- hsa-miR-922
